microRNA set: adaptive immune response based on somatic recombination of immune receptors built from immunoglobulin superfamily domains (GO:0002460)
Species: Mus musculus
Database: miEAA, GO Annotations indirect mature

microRNAs (3):
- mmu-miR-130b-3p
- mmu-miR-181b-5p
- mmu-miR-29b-2-5p
